D-xylose reductase (NADPH) activity
Schizosaccharomyces pombe, Gene Ontology annotations

Catalysis of the reaction: xylitol + NADP+ = D-xylose + NADPH + H+.

Identifier: GO:0032866
Synonyms: D-xylose:NADP reductase activity
Parent terms: is a aldose reductase (NADPH) activity
Aspect: molecular function
Evidence codes: ISO sequence orthology

Genes annotated directly (2):
- SPOM_SPAC2F3.05C (xylose and arabinose reductase): enables, ISO
- SPOM_SPAP32A8.02 (xylose and arabinose reductase): enables, ISO
